GO term: Ser-tRNA(Ala) deacylase activity
Species: Xenopus tropicalis
Database: Gene Ontology annotations
Description: Catalysis of the hydrolysis of misacylated Ser-tRNA(Ala).
Identifier: GO:0002196
Parent terms: is a aminoacyl-tRNA deacylase activity
Aspect: molecular function
Evidence codes: IBA biological aspect of ancestor

Genes annotated directly (1):
- aarsd1 (alanyl-tRNA synthetase domain containing 1): enables, IBA
